Organism: Homo sapiens
Source: DisGeNET, all sources
Class: Laboratory Procedure

Score 0.1 to 0.3 (14):
- COPB1 (coat protein complex I subunit beta 1)
- GC (GC vitamin D binding protein)
- HAL (histidine ammonia-lyase)
- PDE3B (phosphodiesterase 3B)
- GEMIN2 (gem nuclear organelle associated protein 2)
- MTMR4 (myotubularin related protein 4)
- ADAMTS3 (ADAM metallopeptidase with thrombospondin type 1 motif 3)
- SPON1 (spondin 1)
- SEC23A (SEC23 homolog A, COPII component)
- NPFFR2 (neuropeptide FF receptor 2)
- RRAS2 (RAS related 2)
- NADSYN1 (NAD synthetase 1)
- CYP2R1 (cytochrome P450 family 2 subfamily R member 1)
- AMDHD1 (amidohydrolase domain containing 1)

Disease: Vitamin D measurement
UMLS: C0919758
